carotid artery thrombosis
Rattus norvegicus, Alliance of Genome Resources disease annotations

Blood clot formation in any part of the CAROTID ARTERIES. This may produce CAROTID STENOSIS or occlusion of the vessel, leading to TRANSIENT ISCHEMIC ATTACK; CEREBRAL INFARCTION; or AMAUROSIS FUGAX.

Identifier: DOID:3410
Synonyms: carotid artery thromboses; Carotid Thrombosis; Common Carotid Artery Thrombosis; External Carotid Artery Thrombosis; internal carotid artery thrombosis
Parent terms: is a carotid artery disease; is a intracranial thrombosis
Evidence codes: IEA electronic annotation

Associated genes (2):
- F3 (coagulation factor III, tissue factor): marker via orthology, IEA based on F3 (Hsa)
- Thbd (thrombomodulin): implicated via orthology, IEA based on THBD (Hsa)
